Organism: Rattus norvegicus
Source: Gene Ontology annotations
Aspect: molecular function
Evidence codes: ISO sequence orthology

Genes annotated directly (1):
- Minpp1 (multiple inositol-polyphosphate phosphatase 1): enables, ISO

Further genes annotated to more specific terms (1):
Pten

GO term: inositol pentakisphosphate phosphatase activity
Catalysis of the reaction: myo-inositol pentakisphosphate + H2O = myo-inositol tetrakisphosphate + phosphate.
Identifier: GO:0052827
Parent terms: is a inositol phosphate phosphatase activity
Child terms with annotated genes: inositol-1,3,4,5,6-pentakisphosphate 3-phosphatase activity (2)
